# histone deacetylase activity, hydrolytic mechanism

Organism: Bos taurus
Source: Gene Ontology annotations
Aspect: molecular function
Evidence codes: IEA electronic annotation; ISS sequence or structural similarity

Catalysis of the reaction: H2O + N6-acetyl-L-lysyl-[histone] = acetate + L-lysyl-[histone].

Genes annotated directly (2):
- HDAC1 (histone deacetylase 1): enables, IEA; ISS
- HDAC8 (histone deacetylase 8): enables, IEA; ISS

Genes annotated directly: enables, IEA (7):
- HDAC3 (histone deacetylase 3)
- HDAC11 (histone deacetylase 11)
- HDAC9 (histone deacetylase 9)
- HDAC2 (histone deacetylase 2)
- HDAC4 (histone deacetylase 4)
- HDAC7 (histone deacetylase 7)
- HDAC5 (histone deacetylase 5)

Further genes annotated to more specific terms (1):
- SIRT1 (sirtuin 1)

Identifier: GO:0141221
Synonyms: histone deacetylase activity, NAD-independent
Parent terms: is a histone deacetylase activity; is a hydrolase activity, acting on carbon-nitrogen (but not peptide) bonds, in linear amides
Child terms with annotated genes: histone H4K16 deacetylase activity, hydrolytic mechanism (1); histone H4K12 deacetylase activity, hydrolytic mechanism (1)
